# syntaxin binding

Organism: Sus scrofa
Source: Gene Ontology annotations
Aspect: molecular function
Evidence codes: IBA biological aspect of ancestor

Binding to a syntaxin, a SNAP receptor involved in the docking of vesicles.

Genes annotated directly: enables, IBA (9):
VAMP3, STXBP5, VAMP8, VPS52, VPS54, STXBP5L, STXBP4, SNAP23, SNAP29

Further genes annotated to more specific terms (7):
- SNAP25 (synaptosome associated protein 25)
- STXBP1 (syntaxin binding protein 1)
- STXBP2 (syntaxin binding protein 2)
- STXBP3 (syntaxin binding protein 3)
- UNC13A (unc-13 homolog A)
- UNC13C (unc-13 homolog C)
- VAMP2 (vesicle associated membrane protein 2)

Identifier: GO:0019905
Parent terms: is a SNARE binding
Child terms with annotated genes: syntaxin-1 binding (7); syntaxin-3 binding (1)
